Organism: Homo sapiens
Source: Harmonizome dataset GO Biological Process Annotations 2025
Set type: biological process
Association: gene-biological process associations from curated gene annotations
Measurement: association by literature curation

Genes (30):
- ABL1 (ABL proto-oncogene 1, non-receptor tyrosine kinase)
- AEBP1 (AE binding protein 1)
- AKAP13 (A-kinase anchoring protein 13)
- APOE (apolipoprotein E)
- APP (amyloid beta precursor protein)
- ARL2 (ARF like GTPase 2)
- C9orf72 (C9orf72-SMCR8 complex subunit)
- CAMSAP1 (calmodulin regulated spectrin associated protein 1)
- CAMSAP2 (calmodulin regulated spectrin associated protein family member 2)
- CAMSAP3 (calmodulin regulated spectrin associated protein family member 3)
- CHRFAM7A (CHRNA7 (exons 5-10) and FAM7A (exons A-E) fusion)
- CLASP2 (cytoplasmic linker associated protein 2)
- CSF3 (colony stimulating factor 3)
- EFEMP2 (EGF-like fibulin extracellular matrix protein 2)
- GBA2 (glucosylceramidase beta 2)
- GPX1 (glutathione peroxidase 1)
- HAX1 (HCLS1 associated protein X-1)
- HSPA8 (heat shock protein family A (Hsp70) member 8)
- INPPL1 (inositol polyphosphate phosphatase like 1)
- KIF21A (kinesin family member 21A)
- MAP1B (microtubule associated protein 1B)
- MAP1S (microtubule associated protein 1S)
- MAPRE3 (microtubule associated protein RP/EB family member 3)
- MAPT (microtubule associated protein tau)
- METAP1 (methionyl aminopeptidase 1)
- METAP2 (methionyl aminopeptidase 2)
- PARK7 (Parkinsonism associated deglycase)
- PIK3CA (phosphatidylinositol-4,5-bisphosphate 3-kinase catalytic subunit alpha)
- PRUNE1 (prune exopolyphosphatase 1)
- XIRP2 (xin actin binding repeat containing 2)

Gene set: regulation of supramolecular fiber organization
Link: http://amigo.geneontology.org/amigo/term/GO:1902903
